Organism: Homo sapiens
Source: Enrichr library Rare Diseases AutoRIF Gene Lists
Set type: genes associated with a disease
Resource: https://amp.pharm.mssm.edu/geneshot/

Genes (56):
- C5 (complement C5)
- MARS1 (methionyl-tRNA synthetase 1)
- SAG (S-antigen visual arrestin)
- MAL (mal, T cell differentiation protein (MAL blood group))
- SRI (sorcin)
- C6 (complement C6)
- IL10 (interleukin 10)
- UST (uronyl 2-sulfotransferase)
- ALK (ALK receptor tyrosine kinase)
- GAN (gigaxonin)
- SMO (smoothened, frizzled class receptor)
- AGA (aspartylglucosaminidase)
- CD4 (CD4 molecule)
- CD2 (CD2 molecule)
- GLI1 (GLI family zinc finger 1)
- PKHD1 (PKHD1 ciliary IPT domain containing fibrocystin/polyductin)
- RHO (rhodopsin)
- HPD (4-hydroxyphenylpyruvate dioxygenase)
- G6PD (glucose-6-phosphate dehydrogenase)
- CRP (C-reactive protein)
- BOLL (boule RNA binding protein)
- BID (BH3 interacting domain death agonist)
- CBS (cystathionine beta-synthase)
- UNG (uracil DNA glycosylase)
- JAG1 (jagged canonical Notch ligand 1)
- GAA (alpha glucosidase)
- BAD (BCL2 associated agonist of cell death)
- PRKN (parkin RBR E3 ubiquitin protein ligase)
- COL7A1 (collagen type VII alpha 1 chain)
- CAD (carbamoyl-phosphate synthetase 2, aspartate transcarbamylase, and dihydroorotase)
- OLAH (oleoyl-ACP hydrolase)
- FAH (fumarylacetoacetate hydrolase)
- CTNS (cystinosin, lysosomal cystine transporter)
- DCXR (dicarbonyl and L-xylulose reductase)
- IL6 (interleukin 6)
- HGD (homogentisate 1,2-dioxygenase)
- HLA-B (major histocompatibility complex, class I, B)
- ASL (argininosuccinate lyase)
- FER (FER tyrosine kinase)
- TANK (TRAF family member associated NFKB activator)
- ARL13B (ARF like GTPase 13B)
- POMC (proopiomelanocortin)
- TYR (tyrosinase)
- PKD2 (polycystin 2, transient receptor potential cation channel)
- GSTZ1 (glutathione S-transferase zeta 1)
- STRADA (STE20 related adaptor alpha)
- KIN (Kin17 DNA and RNA binding protein)
- HFE (homeostatic iron regulator)
- MAK (male germ cell associated kinase)
- ANKAR (ankyrin and armadillo repeat containing)
- TRH (thyrotropin releasing hormone)
- UNK (unk zinc finger)
- VHL (von Hippel-Lindau tumor suppressor)
- GDF5 (growth differentiation factor 5)
- POLE (DNA polymerase epsilon, catalytic subunit)
- HLA-A (major histocompatibility complex, class I, A)

Gene list: Alkaptonuria
